Disease: Anti-Neutrophil Cytoplasmic Antibody-Associated Vasculitis
Species: Mus musculus
Database: Rat Genome Database disease ontology annotations
Description: Group of systemic vasculitis with a strong association with ANCA. The disorders are characterized by necrotizing inflammation of small and medium size vessels, with little or no immune-complex deposits in vessel walls.
Identifier: DOID:9003819
Synonyms: ANCA-Associated Vasculitide; ANCA Associated Vasculitides; ANCA Associated Vasculitis; anti-neutrophil antibody associated vasculitis; Pauci-Immune Vasculitides; Pauci Immune Vasculitis
Parent terms: is a autoimmune disease; is a Systemic Vasculitis
Child terms with annotated genes: granulomatosis with polyangiitis (10); Churg-Strauss syndrome (6); Microscopic Polyangiitis (2)
Evidence codes: IDA direct assay; ISO sequence orthology

Genes annotated directly (15):
- Mmp2 (matrix metallopeptidase 2): ISO PMID:17898039
- Tnf (tumor necrosis factor): severity, ISO PMID:19690440
- Tlr2 (toll-like receptor 2): IDA PMID:21190299
- Itgam (integrin alpha M): ISO PMID:18846416
- F3 (coagulation factor III, tissue factor): ISO PMID:23873874
- Cd163 (CD163 antigen): exacerbates, ISO PMID:27094919
- Tnfrsf1b (tumor necrosis factor receptor superfamily, member 1b): severity, ISO PMID:19690440
- Tnfrsf1a (tumor necrosis factor receptor superfamily, member 1a): severity, ISO PMID:19690440
- Fas (Fas cell surface death receptor): ISO PMID:12148596
- Csf3 (colony stimulating factor 3 (granulocyte)): ISO PMID:23087180
- Mmp9 (matrix metallopeptidase 9): ISO PMID:17898039
- Mpo (myeloperoxidase): disease progression, ISO PMID:23085883
- Ltf (lactotransferrin): ISO PMID:23201854
- Ctla4 (cytotoxic T-lymphocyte-associated protein 4): susceptibility, ISO PMID:19815671
- Ptpn22 (protein tyrosine phosphatase, non-receptor type 22 (lymphoid)): susceptibility, ISO PMID:22880107

Further genes annotated to more specific terms (16):
- Ccr5 (C-C motif chemokine receptor 5)
- Cx3cl1 (C-X3-C motif chemokine ligand 1)
- Ccl26 (C-C motif chemokine ligand 26)
- Gfra1 (glial cell line derived neurotrophic factor family receptor alpha 1)
- Cx3cr1 (C-X3-C motif chemokine receptor 1)
- Ccr3 (C-C motif chemokine receptor 3)
- Vtn (vitronectin)
- Thbd (thrombomodulin)
- Cd40lg (CD40 ligand)
- Cd36 (CD36 molecule)
- Stat3 (signal transducer and activator of transcription 3)
- Prtn3 (proteinase 3)
- Igf1 (insulin-like growth factor 1)
- Gdnf (glial cell line derived neurotrophic factor)
- Il10 (interleukin 10)
- Il5 (interleukin 5)
